Organism: Homo sapiens
Source: Rat Genome Database Pathway Ontology annotations
Evidence codes: IEA electronic annotation; IMP mutant phenotype

Genes annotated directly (1):
- SLC6A4 (solute carrier family 6 member 4): IMP PMID:19747920

Genes annotated directly: IEA from KEGG (53):
FYN, ARPC5L, CDH1, ACTB, KRT18, ROCK2, TUBB3, CDC42, LY96, OCLN, ARPC1A, YWHAZ, ITGB1, TUBB8, PRKCA, EZR, WAS, TUBA4A, TUBA1B, TUBA3E, CTTN, TUBA8, TUBB6, TUBB1, WASL,
CLDN1, TLR5, TUBA3C, ARPC1B, NCK1, ARPC4, HCLS1, RHOA, YWHAQ, TUBB2B, TUBA1C, TUBB, ABL1, ARHGEF2, ROCK1, CTNNB1, NCK2, NUCLEOLIN, ARPC3, TUBAL3, TUBA3D, CD14, TLR4, ACTG1, TUBB2A,
TUBA1A, ARPC5, ARPC2

Pathway: pathogenic Escherichia coli infection pathway
The pathogenic Escherichia coli strains EPEC and EHEC (enteropathogenic and enterohemorrhagic E. coli, respectively) can cause severe food poisoning in humans. The non-pathogenic strains are part of the gut normal flora with beneficial contributions for the host.
Identifier: PW:0001041
Synonyms: pathogenic E. coli infection pathway
Parent terms: is a infectious disease pathway
